mitochondrial ribosome binding
Saccharomyces cerevisiae S288C, Gene Ontology annotations

Binding to a mitochondrial ribosome.

Identifier: GO:0097177
Parent terms: is a ribosome binding
Aspect: molecular function
Evidence codes: IBA biological aspect of ancestor; IDA direct assay; IMP mutant phenotype; IPI physical interaction

Genes annotated directly (8):
- AIM23 (Aim23p): enables, IDA PMID:30927524
- GEP3 (Gep3p): enables, IDA PMID:39180962
- GUF1 (GTPase GUF1): enables, IDA PMID:18442968; IBA
- MAM33 (Mam33p): enables, IDA (part of mitochondrial large ribosomal subunit assembly; has input MRPL27; has input MRPL32; has input RML2; has input MRPL49) PMID:31053642
- MBA1 (Mba1p): enables, IDA PMID:16601683
- MDM38 (ribosome-binding protein MDM38): enables, IDA PMID:20427570
- MRX15 (Mrx15p): enables, IDA PMID:30091672; IMP PMID:30091672
- OXA1 (membrane insertase OXA1): enables, IDA PMID:14657018

Complexes and other annotated entities (1):
- CBP3-CBP6 complex: enables, IPI PMID:21670217
